O-linked glycosylation
Homo sapiens, Harmonizome dataset Reactome Pathways 2014

Link: http://www.reactome.org/PathwayBrowser/#/R-HSA-5173105
Set type: pathway

Genes (103):
- GALNT2 (polypeptide N-acetylgalactosaminyltransferase 2)
- ADAMTS3 (ADAM metallopeptidase with thrombospondin type 1 motif 3)
- GALNT9 (polypeptide N-acetylgalactosaminyltransferase 9)
- GCNT4 (glucosaminyl (N-acetyl) transferase 4)
- MUC5AC (mucin 5AC, oligomeric mucus/gel-forming)
- GALNT1 (polypeptide N-acetylgalactosaminyltransferase 1)
- B3GNT6 (UDP-GlcNAc:betaGal beta-1,3-N-acetylglucosaminyltransferase 6)
- MUC15 (mucin 15, cell surface associated)
- THSD7B (thrombospondin type 1 domain containing 7B)
- SEMA5B (semaphorin 5B)
- MUC6 (mucin 6, oligomeric mucus/gel-forming (gene/pseudogene))
- MUCL1 (mucin like 1)
- GALNT17 (polypeptide N-acetylgalactosaminyltransferase 17)
- THSD7A (thrombospondin type 1 domain containing 7A)
- ADAMTS17 (ADAM metallopeptidase with thrombospondin type 1 motif 17)
- GALNT16 (polypeptide N-acetylgalactosaminyltransferase 16)
- GALNT15 (polypeptide N-acetylgalactosaminyltransferase 15)
- MUC3A (mucin 3A, cell surface associated)
- SPON1 (spondin 1)
- GCNT3 (glucosaminyl (N-acetyl) transferase 3, mucin type)
- ADAMTSL4 (ADAMTS like 4)
- ST6GAL1 (ST6 beta-galactoside alpha-2,6-sialyltransferase 1)
- GALNTL5 (polypeptide N-acetylgalactosaminyltransferase like 5)
- GALNT10 (polypeptide N-acetylgalactosaminyltransferase 10)
- MUC4 (mucin 4, cell surface associated)
- ST6GALNAC3 (ST6 N-acetylgalactosaminide alpha-2,6-sialyltransferase 3)
- THSD1 (thrombospondin type 1 domain containing 1)
- GALNT13 (polypeptide N-acetylgalactosaminyltransferase 13)
- GALNT7 (polypeptide N-acetylgalactosaminyltransferase 7)
- B3GNT3 (UDP-GlcNAc:betaGal beta-1,3-N-acetylglucosaminyltransferase 3)
- MUC16 (mucin 16, cell surface associated)
- ADAMTS15 (ADAM metallopeptidase with thrombospondin type 1 motif 15)
- SEMA5A (semaphorin 5A)
- B3GLCT (beta 3-glucosyltransferase)
- SSPOP (SCO-spondin, pseudogene)
- CFP (complement factor properdin)
- MUC2 (mucin 2, oligomeric mucus/gel-forming)
- ST3GAL3 (ST3 beta-galactoside alpha-2,3-sialyltransferase 3)
- ADAMTS12 (ADAM metallopeptidase with thrombospondin type 1 motif 12)
- ADAMTS14 (ADAM metallopeptidase with thrombospondin type 1 motif 14)
- GALNT4 (polypeptide N-acetylgalactosaminyltransferase 4)
- ST3GAL2 (ST3 beta-galactoside alpha-2,3-sialyltransferase 2)
- MUC17 (mucin 17, cell surface associated)
- GALNT8 (polypeptide N-acetylgalactosaminyltransferase 8)
- MUC12 (mucin 12, cell surface associated)
- GALNT6 (polypeptide N-acetylgalactosaminyltransferase 6)
- POFUT2 (protein O-fucosyltransferase 2)
- B3GNT8 (UDP-GlcNAc:betaGal beta-1,3-N-acetylglucosaminyltransferase 8)
- B3GNT4 (UDP-GlcNAc:betaGal beta-1,3-N-acetylglucosaminyltransferase 4)
- GALNT3 (polypeptide N-acetylgalactosaminyltransferase 3)
- ST6GALNAC4 (ST6 N-acetylgalactosaminide alpha-2,6-sialyltransferase 4)
- ST6GALNAC2 (ST6 N-acetylgalactosaminide alpha-2,6-sialyltransferase 2)
- ADAMTS6 (ADAM metallopeptidase with thrombospondin type 1 motif 6)
- ADAMTS8 (ADAM metallopeptidase with thrombospondin type 1 motif 8)
- MUC1 (mucin 1, cell surface associated)
- ST3GAL1 (ST3 beta-galactoside alpha-2,3-sialyltransferase 1)
- MUC19 (mucin 19, oligomeric (gene/pseudogene))
- ADAMTS16 (ADAM metallopeptidase with thrombospondin type 1 motif 16)
- GALNT5 (polypeptide N-acetylgalactosaminyltransferase 5)
- SBSPON (somatomedin B and thrombospondin type 1 domain containing)
- GCNT2P1 (GCNT2 pseudogene 1)
- MUC21 (mucin 21, cell surface associated)
- GALNT14 (polypeptide N-acetylgalactosaminyltransferase 14)
- THBS1 (thrombospondin 1)
- MUC3B (mucin 3B, cell surface associated)
- ADAMTS19 (ADAM metallopeptidase with thrombospondin type 1 motif 19)
- MUC7 (mucin 7, secreted)
- B4GALT5 (beta-1,4-galactosyltransferase 5)
- GALNTL6 (polypeptide N-acetylgalactosaminyltransferase like 6)
- GCNT1 (glucosaminyl (N-acetyl) transferase 1)
- B3GNT9 (UDP-GlcNAc:betaGal beta-1,3-N-acetylglucosaminyltransferase 9)
- ADAMTSL1 (ADAMTS like 1)
- ST3GAL4 (ST3 beta-galactoside alpha-2,3-sialyltransferase 4)
- C1GALT1C1 (C1GALT1 specific chaperone 1)
- B3GNT5 (UDP-GlcNAc:betaGal beta-1,3-N-acetylglucosaminyltransferase 5)
- C1GALT1 (core 1 synthase, glycoprotein-N-acetylgalactosamine 3-beta-galactosyltransferase 1)
- MUC5B (mucin 5B, oligomeric mucus/gel-forming)
- GALNT18 (polypeptide N-acetylgalactosaminyltransferase 18)
- QTGAL (queuosine-tRNA galactosyltransferase)
- B3GNT7 (UDP-GlcNAc:betaGal beta-1,3-N-acetylglucosaminyltransferase 7)
- ADAMTS4 (ADAM metallopeptidase with thrombospondin type 1 motif 4)
- ADAMTSL3 (ADAMTS like 3)
- THSD4 (thrombospondin type 1 domain containing 4)
- SPON2 (spondin 2)
- ADAMTSL2 (ADAMTS like 2)
- ADAMTS5 (ADAM metallopeptidase with thrombospondin type 1 motif 5)
- ADAMTS9 (ADAM metallopeptidase with thrombospondin type 1 motif 9)
- ADAMTS10 (ADAM metallopeptidase with thrombospondin type 1 motif 10)
- ADAMTS18 (ADAM metallopeptidase with thrombospondin type 1 motif 18)
- THBS2 (thrombospondin 2)
- ADAMTS2 (ADAM metallopeptidase with thrombospondin type 1 motif 2)
- B3GNT2 (UDP-GlcNAc:betaGal beta-1,3-N-acetylglucosaminyltransferase 2)
- B4GALT6 (beta-1,4-galactosyltransferase 6)
- ADAMTS13 (ADAM metallopeptidase with thrombospondin type 1 motif 13)
- ADAMTS20 (ADAM metallopeptidase with thrombospondin type 1 motif 20)
- ADAMTS7 (ADAM metallopeptidase with thrombospondin type 1 motif 7)
- MUC20 (mucin 20, cell surface associated)
- MUC13 (mucin 13, cell surface associated)
- GCNT7 (glucosaminyl (N-acetyl) transferase family member 7)
- ADAMTS1 (ADAM metallopeptidase with thrombospondin type 1 motif 1)
- ADAMTSL5 (ADAMTS like 5)
- GALNT11 (polypeptide N-acetylgalactosaminyltransferase 11)
- GALNT12 (polypeptide N-acetylgalactosaminyltransferase 12)
